Hepatic Veno-Occlusive Disease
Homo sapiens, miEAA, HMDD precursor

microRNAs (2):
- hsa-mir-21
- hsa-mir-511
